Organism: Mus musculus
Source: MSigDB 2026.2.Mm, tumour phenotype ontology

Members (65):
Htatip2, Rnf20, Ptch1, Rassf1, Men1, Kit, Mdm2, Gast, Nuak2, Ptprt, Cdkn2a, Atp2c1, Fpr2, Gnai2, Ppard, Msh6, Tnk1, Rcbtb2, Pinx1, Stk11, Atp2a2, Helq, Apc, Tcf7, Trp53inp1,
Il10, Msh3, Gon4l, Nfe2l2, Nudt1, Fem1a, Lig4, Tff1, Muc2, Tes, Nlrp6, Smad3, Cdx2, Pten, Per2, Tpx2, Bap1, A4gnt, Gpx7, Tlr2, Ltbp4, Pax6, Msh2, Smurf2, B3gnt6,
Ssbp2, Trp53, Tmigd1, Tgfb1, Lzts1, Ctnnb1, Smad4, Ndrg2, Sgo1, Sirt2, Dcc, Bub1b, Pold1, Pole, Mlh1

Gene set: MPT_INCREASED_ALIMENTARY_SYSTEM_TUMOR_INCIDENCE
greater than the expected number of tumors originating in the alimentary system in a given population in a given time period
Exact source: MP:0010292
